Organism: Homo sapiens
Source: Gene Ontology annotations
Aspect: biological process
Evidence codes: IDA direct assay; IEA electronic annotation

Genes annotated directly (2):
- INHBA (inhibin subunit beta A): involved in, IDA PMID:25804741
- PRDM13 (PR/SET domain 13): involved in, IEA

Further genes annotated to more specific terms (12):
AGTPBP1 ASCL1 ATP7A CEND1 DRD1 DRD2 FAIM2 FOXP2 LHX1 LHX6 SHANK3 ZSWIM6

GO term: GABAergic neuron differentiation
The process in which a neuroblast acquires the specialized structural and functional features of a GABAergic neuron.
Identifier: GO:0097154
Parent terms: is a neuron differentiation
Child terms with annotated genes: cerebellar Purkinje cell differentiation (6); striatal medium spiny neuron differentiation (3); cerebral cortex GABAergic interneuron differentiation (4)
